FGF9 (Homo sapiens): relations recorded in curated interaction databases

FGF9 interacts with AFDN (IntAct/BioGRID) [PMID 28514442]; CCDC50 (BioGRID) [PMID 33961781]; EIF2A (IntAct/BioGRID) [PMID 28514442, 33961781]; FGF20 (IntAct/BioGRID) [PMID 28514442, 33961781]; FGFR1 (IntAct/BioGRID/HPRD) [PMID 10574949, 14613973, 18199118]; FGFR2 (DIP/BioGRID/HPRD) [PMID 8576175, 11121055, 18199118]; FGFR3 (IntAct/BioGRID/HPRD) [PMID 8576175, 10574949, 14613973]; FGFR4 (HPRD) [PMID 8663044]; FRA10AC1 (IntAct/BioGRID) [PMID 28514442, 33961781]; GTF2F1 (IntAct/BioGRID) [PMID 28514442]; NAA15 (IntAct/BioGRID) [PMID 28514442]; PPID (IntAct/BioGRID) [PMID 28514442, 33961781]; SUPT4H1 (IntAct/BioGRID) [PMID 28514442]; TMED7 (IntAct/BioGRID) [PMID 28514442, 33961781].